Organism: Homo sapiens
Source: DisGeNET, all sources
Class: Disease or Syndrome

Score 0.1 to 0.3 (1):
IFNB1

Score below 0.1, mostly text-mined (18):
- CD52 (CD52 molecule)
- S1PR1 (sphingosine-1-phosphate receptor 1)
- FAS (Fas cell surface death receptor)
- BID (BH3 interacting domain death agonist)
- CD19 (CD19 molecule)
- CCR7 (C-C motif chemokine receptor 7)
- CNR1 (cannabinoid receptor 1)
- IL2 (interleukin 2)
- MMP9 (matrix metallopeptidase 9)
- MOG (myelin oligodendrocyte glycoprotein)
- MTR (5-methyltetrahydrofolate-homocysteine methyltransferase)
- NFE2L2 (NFE2 like bZIP transcription factor 2)
- PAEP (progestagen associated endometrial protein)
- POMC (proopiomelanocortin)
- SLC1A2 (solute carrier family 1 member 2)
- TSHR (thyroid stimulating hormone receptor)
- S1PR5 (sphingosine-1-phosphate receptor 5)
- TSPAN33 (tetraspanin 33)

Disease: Multiple sclerosis relapse
UMLS: C0856120
